GO term: neurotrophin binding
Species: Bos taurus
Database: Gene Ontology annotations
Description: Binding to a neurotrophin, any of a family of growth factors that prevent apoptosis in neurons and promote nerve growth.
Identifier: GO:0043121
Synonyms: neurotrophic factor binding
Parent terms: is a growth factor binding
Child terms with annotated genes: brain-derived neurotrophic factor binding (2); nerve growth factor binding (3)
Aspect: molecular function
Evidence codes: IEA electronic annotation

Genes annotated directly (1):
- NTRK2 (neurotrophic receptor tyrosine kinase 2): enables, IEA

Further genes annotated to more specific terms (4):
FSTL4, NTRK1, NGFR, PCSK6
